Organism: Homo sapiens
Source: miEAA, NPInter mature

microRNAs (5):
hsa-miR-106b-3p, hsa-miR-10a-3p, hsa-miR-10b-3p, hsa-miR-339-5p, hsa-miR-652-3p

microRNA set: FBXW2
